PMC4765532 F3
Homo sapiens, Enrichr library PFOCR Pathways 2023

Study: PMC4765532
Set type: genes read from a pathway figure of a published paper
Resource: https://pfocr.wikipathways.org/

Genes (9):
APC COL1A1 COL3A1 KREMEN2 LRP4 LRP5 LRP6 SFRP2 SOST
